Organism: Homo sapiens
Source: GenCC gene-disease validity submissions

Genes (1):
- CANT1 (calcium activated nucleotidase 1): definitive (autosomal recessive, ClinGen) PMID:19853239 PMID:22539336; strong (autosomal recessive, Labcorp Genetics (formerly Invitae)) PMID:121288 PMID:251476; definitive (autosomal recessive, G2P) PMID:19853239

Disease: Desbuquois dysplasia 1
Identifier: MONDO:0009629
